microRNA set: mir-8
Species: Gallus gallus
Database: miEAA, miRBase Family precursor

microRNAs (3):
- gga-mir-200a
- gga-mir-200b
- gga-mir-429
